STC2 (Homo sapiens): relations recorded in curated interaction databases

STC2 interacts with ADAM11 (IntAct/BioGRID/HPRD) [PMID 16169070]; AFMID (BioGRID) [PMID 33961781]; AIFM1 (IntAct/BioGRID/HPRD) [PMID 16169070]; ANXA2 (IntAct/BioGRID) [PMID 30021884]; ARHGEF40 (IntAct/BioGRID/HPRD) [PMID 16169070]; ARRB2 (IntAct/BioGRID/HPRD) [PMID 16169070]; CARHSP1 (IntAct/BioGRID/HPRD) [PMID 16169070]; CCNJL (IntAct/BioGRID) [PMID 26186194, 28514442, 33961781]; COL14A1 (BioGRID) [PMID 33961781]; COLEC10 (BioGRID) [PMID 26186194, 33961781]; CRP (IntAct/BioGRID) [PMID 28514442, 33961781]; EEF1A2 (BioGRID) [PMID 33961781]; EIF2B3 (IntAct/BioGRID/HPRD) [PMID 16169070]; ELAVL1 (BioGRID) [PMID 19322201]; FAM20C (IntAct) [PMID 26091039]; FAS (BioGRID) [PMID 34917906]; GFER (BioGRID) [PMID 33961781]; GPC1 (BioGRID) [PMID 27576135]; GPIHBP1 (BioGRID) [PMID 33961781]; HLA-DQA1 (BioGRID) [PMID 33961781]; HPN (BioGRID) [PMID 33961781]; HRAS (BioGRID) [PMID 33961781]; IGF1R (IntAct/BioGRID) [PMID 35384245]; INSR (IntAct/BioGRID) [PMID 35384245]; KLK1 (BioGRID) [PMID 33961781].
STC2 interacts with LLCFC1 (BioGRID) [PMID 33961781]; LMBR1L (BioGRID) [PMID 31073040]; LY86 (BioGRID) [PMID 33961781]; MICAL1 (BioGRID) [PMID 33961781]; NME2P1 (BioGRID) [PMID 33961781]; PDGFRA (BioGRID) [PMID 33961781]; PDGFRB (IntAct/BioGRID) [PMID 35384245]; PEBP1 (IntAct/BioGRID/HPRD) [PMID 16169070]; PLS1 (BioGRID) [PMID 33961781]; POLR2C (IntAct/BioGRID/HPRD) [PMID 16169070]; POLR3F (IntAct/BioGRID/HPRD) [PMID 16169070]; PPP1R8 (IntAct/BioGRID/HPRD) [PMID 16169070]; PTN (IntAct/BioGRID/HPRD) [PMID 16169070]; SLURP1 (BioGRID) [PMID 33961781]; SRC (BioGRID) [PMID 33961781]; ST14 (BioGRID) [PMID 33961781]; TGOLN2 (BioGRID) [PMID 35696571]; TMPRSS11B (BioGRID) [PMID 34709727]; TMPRSS13 (BioGRID) [PMID 33961781]; TMPRSS2 (BioGRID) [PMID 34709727]; TMPRSS4 (BioGRID) [PMID 34709727]; TRIM25 (BioGRID) [PMID 29117863].